Set: Acute lymphoblastic leukemia (childhood)
Species: Homo sapiens
Database: Harmonizome dataset GWAS Catalog SNP-Phenotype Associations
Description: disease cluster belonging to disease group cancer (Genetic Association Database)
Link: https://www.ebi.ac.uk/gwas/search?query=Acute lymphoblastic leukemia (childhood)
Set type: phenotype
Association: gene-phenotype associations by manual GWAS curation
Measurement: genetic association by data aggregation from genome-wide association and other genetic association studies

Genes (21):
- ARID5B (AT-rich interaction domain 5B)
- IKZF1 (IKAROS family zinc finger 1)
- PYGL (glycogen phosphorylase L)
- TP63 (tumor protein p63)
- MAP1LC3B2 (microtubule associated protein 1 light chain 3 beta 2)
- CEBPE (CCAAT enhancer binding protein epsilon)
- LOC102723724 (uncharacterized LOC102723724)
- ZNF230 (zinc finger protein 230)
- PTPRJ (protein tyrosine phosphatase receptor type J)
- SLCO3A1 (solute carrier organic anion transporter family member 3A1)
- RYR2 (ryanodine receptor 2)
- TBXAS1 (thromboxane A synthase 1)
- KCNE4 (potassium voltage-gated channel subfamily E regulatory subunit 4)
- ST6GALNAC3 (ST6 N-acetylgalactosaminide alpha-2,6-sialyltransferase 3)
- LOC101929231
- MAGI2 (membrane associated guanylate kinase, WW and PDZ domain containing 2)
- RIT2 (Ras like without CAAX 2)
- PDE4B (phosphodiesterase 4B)
- KCNMB2 (potassium calcium-activated channel subfamily M regulatory beta subunit 2)
- NPFFR1 (neuropeptide FF receptor 1)
- PARD3 (par-3 family cell polarity regulator)
